Organism: Homo sapiens
Source: Enrichr library Rare Diseases AutoRIF ARCHS4 Predictions
Set type: genes associated with a disease
Resource: https://amp.pharm.mssm.edu/geneshot/

Genes (200):
ABRA, AC013461.1, ACACB, ACTN2, ACTN3, ADH1B, ADIPOQ, ADPRHL1, ADSS1, AGL, ALPK3, AMPD1, ANKRD2, ANKRD23, AOC3, APOBEC2, AQP7, ART1, ART3, ASB10, ASB11, ASB15, ASB2, ATP2A1, BIN1,
C10orf71, CA3, CACNA1S, CACNB1, CACNG1, CALML6, CAND2, CAP2, CASQ1, CAVIN4, CCDC69, CH17-472G23.4, CKM, CKMT2, CLCN1, CLIC5, CMYA5, COQ8A, CORO6, COX6A2, CSRP3, DCAF6, DES, DHRS7C, DUSP13B,
DUSP29, ENO3, FBP2, FBXO40, FHL1, FHL3, FITM1, FXYD1, FYCO1, GAMT, GHR, GPD1, GPD1L, GPIHBP1, HHATL, HJV, HRC, HSPB2-C11orf52, HSPB6, HSPB7, HSPB8, IDI2, ITGA7, JPH1, JPH2,
KBTBD12, KCNJ12, KIF1C, KLHL31, KLHL38, KLHL40, KLHL41, LDB3, LDHD, LMCD1, LMOD2, LRRC14B, LRRC2, LRRC20, LRRC39, MB, MSS51, MYADML2, MYBPC1, MYBPC2, MYF6, MYH1, MYH2, MYH7, MYL1,
MYL11, MYL3, MYLK2, MYO18A, MYO18B, MYOM1, MYOM2, MYOM3, MYOT, MYOZ1, MYOZ2, MYOZ3, MYPN, NEB, NRAP, NT5C1A, OBSCN, OGDH, OPTN, PACSIN3, PDE4DIP, PDLIM3, PEBP4, PERM1, PFKFB1,
PFKM, PGAM2, PGM1, PLIN1, PLIN4, PLPP7, PNPLA2, PPDPFL, PPP1R1A, PPP1R3A, PPP1R3C, PRKAG3, PROB1, PTP4A3, PYGM, RBM24, RP11-451G4.2, RP11-766F14.2, RP5-966M1.6, RPL3L, RPL7P3, RTN2, RYR1, SCN4A, SEMA6C,
SGCA, SGCG, SH3BGR, SHISA4, SLC25A4, SLN, SMCO1, SMPX, SMTNL1, SMTNL2, SMYD1, SNTA1, SORBS1, SPEG, SRL, SRPK3, STAC3, STBD1, STYXL2, SVIL, SYNM, SYNPO, SYNPO2L, SYPL2, TACC2,
TCAP, TCEA3, TMEM38A, TMEM52, TMOD4, TNNC1, TNNC2, TNNI1, TNNI2, TNNT1, TNNT3, TPM2, TRARG1, TRDN, TRIM54, TXLNB, UCP3, UNC45B, USP13, VGLL2, WI2-1896O14.1, XIRP1, XIRP2, YIPF7, ZBTB47

Gene list: Scapuloperoneal myopathy
